Organism: Homo sapiens
Source: Enrichr library PheWeb 2019
Set type: genes mapped to variants associated with a trait
Resource: http://pheweb.sph.umich.edu/

Genes (25):
MGMT, DEFA4, CTH, PBDC1, PRKX, UBE2E2, UPRT, CCDC60, LRRC3B, ZDHHC15, ISL1, FAM107B, C8orf48, FSCN1, PCSK5, AEBP2, MAGEE2, ABCB7, PRKCA, FGF16, PTPRD, MAGEE1, PARP1, LBH, IRF2BPL

Set: Dental caries
